defense response to virus
Arabidopsis thaliana, Gene Ontology annotations

Reactions triggered in response to the presence of a virus that act to protect the cell or organism.

Identifier: GO:0051607
Synonyms: antiviral response; defence response to virus; defense response to viruses
Parent terms: is a defense response; is a response to virus
Child terms with annotated genes: RNAi-mediated antiviral immune response (12); antiviral innate immune response (2)
Aspect: biological process
Evidence codes: IBA biological aspect of ancestor; IDA direct assay; IEA electronic annotation; IEP expression pattern; IGI genetic interaction; IMP mutant phenotype; IPI physical interaction

Genes annotated directly (57):
- ABCG12 (ABC-2 type transporter family protein): involved in, IMP PMID:28346494; IBA
- ABCG15 (ABC-2 type transporter family protein): involved in, IBA
- ABH1 (ARM repeat superfamily protein): acts upstream of or within, IMP PMID:32984814
- AGO1 (Stabilizer of iron transporter SufD / Polynucleotidyl transferase): acts upstream of or within, IDA PMID:26023161 | involved in, IEA
- AGO10 (Stabilizer of iron transporter SufD / Polynucleotidyl transferase): acts upstream of or within, IDA PMID:26023161 | involved in, IEA
- AGO2 (Argonaute family protein): acts upstream of or within, IMP PMID:21305057; IMP PMID:21576511; IDA PMID:27762650; IMP PMID:32984814 | acts upstream of positive effect, IDA PMID:40000658 | involved in, IEA
- AGO3 (ARGONAUTE 3): acts upstream of or within, IDA PMID:26023161 | involved in, IEA
- AGO4 (Argonaute family protein): acts upstream of or within, IDA PMID:26023161 | involved in, IEA
- AGO5 (Argonaute family protein): involved in, IEA
- AGO6 (Argonaute family protein): acts upstream of or within, IDA PMID:26023161 | involved in, IEA
- AGO7 (Argonaute family protein): acts upstream of or within, IDA PMID:26023161 | involved in, IEA
- AGO9 (Argonaute family protein): acts upstream of or within, IDA PMID:26023161 | involved in, IEA
- ARLA1A (ADP-ribosylation factor-like A1A): acts upstream of or within, IGI with ARLA1B, ARLA1C PMID:22174675 | involved in, IEA
- ARLA1B (ADP-ribosylation factor-like A1B): acts upstream of or within, IGI with ARLA1C, ARLA1A PMID:22174675 | involved in, IEA
- ARLA1C (ADP-ribosylation factor-like A1C): acts upstream of or within, IGI with ARLA1B, ARLA1A PMID:22174675 | involved in, IEA
- ARLA1D (ADP-ribosylation factor-like A1D): involved in, IEA
- AT1G31540 (Disease resistance protein (TIR-NBS-LRR class) family): acts upstream of or within, IMP PMID:41351323
- AT2G21120 (magnesium transporter, putative (DUF803)): acts upstream of or within, IGI with AT4G38730 PMID:29184028; IGI with DCL2, RDR6, DCL4 PMID:29396140
- AT2G45820 (Remorin family protein): acts upstream of or within, IDA PMID:31575745
- AT3G21080 (ABC transporter-like protein): involved in, IBA
- AT3G61260 (Remorin family protein): acts upstream of or within, IDA PMID:31575745
- AT5G21030 (PAZ domain-containing protein / piwi domain-containing protein): involved in, IEA
- AT5G42950 (GYF domain-containing protein): acts upstream of or within, IMP PMID:27402258 | involved in, IBA
- CBP20 (CAP-binding protein 20): acts upstream of or within, IMP PMID:32984814
- CRH1 (Histidine kinase-, DNA gyrase B-, and HSP90-like ATPase family protein): involved in, IMP PMID:23250427
- CRT1 (compromized recognition of TCV 1): involved in, IMP PMID:23250427
- CRY2 (cryptochrome 2): involved in, IMP PMID:20624951
- DCL2 (dicer-like 2): acts upstream of or within, IMP PMID:24603811
- DCL3 (dicer-like 3): acts upstream of or within, IMP PMID:24603811; IGI with DCL2, DCL4 PMID:26023161 | involved in, IEA
- DCL4 (dicer-like 4): acts upstream of or within, IMP PMID:24603811; IGI with DCL2, DCL3 PMID:26023161
- DIP2 (E3 ubiquitin-protein ligase): acts upstream of or within, IMP PMID:22021419
- DRB4 (double-stranded-RNA-binding protein 4): involved in, IMP PMID:21883552
- emb1138 (DEAD box RNA helicase (RH3)): acts upstream of or within positive effect, IMP PMID:40000658
- EML2 (Emsy N Terminus (ENT)/ plant Tudor-like domains-containing protein): involved in, IDA PMID:34757836
- FLA8 (FASCICLIN-like arabinogalactan protein 8): involved in, IDA PMID:42019504
- IPK1 (inositol-pentakisphosphate 2-kinase 1): acts upstream of or within, IMP PMID:18643983
- JAX1 (jacalin lectin-like protein): acts upstream of or within, IMP PMID:22307853
- LAZ5 (Disease resistance protein (TIR-NBS-LRR class) family): acts upstream of or within, IMP PMID:22057987
- MIPS2 (myo-inositol-1-phosphate synthase 2): acts upstream of or within, IMP PMID:18643983
- MPB2C (movement protein binding protein 2C): acts upstream of or within, IMP PMID:19074626
- NHL1 (NDR1/HIN1-like 1): acts upstream of or within, IEP PMID:14666423
- NHL2 (NDR1/HIN1-like 2): acts upstream of or within, IEP PMID:14666423
- NHL3 (NDR1/HIN1-like 3): acts upstream of or within, IEP PMID:14666423
- NIK1 (NSP-interacting kinase 1): acts upstream of or within, IMP PMID:19492062
- OZF1 (CCCH-type zinc finger family protein): acts upstream of or within, IEP PMID:32984814
- PLA2A (phospholipase A 2A): acts upstream of or within, IMP PMID:19271961
- PP2CA (protein phosphatase 2CA): acts upstream of or within, IMP PMID:32984814
- PUM5 (pumilio 5): acts upstream of or within, IMP PMID:23269841
- RDR6 (RNA-dependent RNA polymerase 6): acts upstream of or within, IMP PMID:16682354
- RPP8 (Disease resistance protein (CC-NBS-LRR class) family): acts upstream of or within, IMP PMID:16412080 | involved in, IMP PMID:20624951
- RTM1 (Mannose-binding lectin superfamily protein): involved in, IMP PMID:10618445
- RTM3 (RESTRICTED TEV MOVEMENT 3): involved in, IMP PMID:20584941
- SGS3 (XS domain-containing protein / XS zinc finger domain-containing protein-like protein): acts upstream of or within, IMP PMID:16682354 | involved in, IEA
- SSI2 (Plant stearoyl-acyl-carrier-protein desaturase family protein): acts upstream of or within, IEP PMID:17431038; IMP PMID:17431038
- TIP (TCV-interacting protein): acts upstream of or within, IPI with TIP PMID:11041886
- WRKY8 (WRKY DNA-binding protein 8): involved in, IMP PMID:23650359
- YLS9 (Late embryogenesis abundant (LEA) hydroxyproline-rich glycoprotein family): acts upstream of or within, IEP PMID:14666423

Further genes annotated to more specific terms (5):
- HEN1 (double-stranded RNA binding protein-related / DsRBD protein-like protein)
- SAC52 (Ribosomal protein L16p/L10e family protein)
- SDE3 (P-loop containing nucleoside triphosphate hydrolases superfamily protein)
- RH20 (DEA(D/H)-box RNA helicase family protein)
- DCL1 (dicer-like 1)
